Gene list: Gustatory areas, layer 2/3
Species: Mus musculus (genes given as human orthologs)
Database: Harmonizome dataset Allen Brain Atlas Adult Mouse Brain Tissue Gene Expression Profiles
Set type: tissue
Association: gene-tissue associations by differential expression of gene across tissues
Measurement: gene expression by in situ hybridization

High expression (983):
LAMB3, FBXO42, NFYB, RUFY4, PCDHA6, POLR2K, ANAPC13, BAG4, RTN4, SAPCD2, PSMD8, PPFIA3, FYRD1, GSDMA, THY1, CASP3, PDGFA, PCNX2, SOX18, SRR, BNIP3, FGL1, ZFYVE27, ZMAT5, ABCC9,
FOXD2, PPM1K, GARIN5A, EHBP1, PCLAF, COMMD4, RPUSD1, FAT1, RAB5A, TSPEAR, EFHD2, DISC1, SIDT1, ECD, EPB42, RNASEH1, MRPL58, ERCC4, ACO1, C19orf67, ZNF697, APOM, FBXO27, ZMYND15, PCIF1,
JMJD4, SNX18, VPS8, LCN10, LRRC57, DNAAF6, FAT3, LMBRD1, TMEM39B, TTC7A, MUS81, TCEA3, HAAO, MGAT2, C10orf62, AGER, SAMD4B, EFL1, MUC5B, BACC1, SLC30A4, CYCS, CTNNA2, INSIG2, ROM1,
MYRIP, MTERF4, MEAF6, LENG9, FANCG, MBD2, GRPR, MSH4, USP10, ZKSCAN8, ALKBH8, PIK3R5, PPP1R3F, HOOK2, MCEE, GCC2, MIP, SLC1A1, C12orf71, ACER1, WDR12, MRPL37, STUB1, MYCT1, TBC1D32,
ACTN4, DUSP18, SIRPA, PADI1, MACROD2, RAD18, TRMT61A, ANKRD26, NUDT14, ZNF469, LARS1, PAICS, GIMAP8, YPEL3, NAA16, ERICH6, RTL1, CCHCR1, BLZF1, TIMM8B, KATNAL1, BNIP1, SLC39A1, CNR2, G2E3,
HSD17B14, SLITRK5, GIPR, AKNAD1, ATP1B1, DPP10, OR10P1, UTP25, FGD2, TPPP2, SEC63, OLFM1, TMOD4, MRM3, MED10, DPH1, NFATC4, HOXD13, MTA1, THOP1, DUT, ALG6, EXTL1, KCNMB3, TAOK1,
TLX2, ZNF410, PPP1R3C, APBA2, C6orf141, TRIM45, GLIS1, CELSR2, CHRND, CCDC73, LRRIQ1, OTC, HNF1A, DPH7, TMEM120B, PRSS22, MAP3K10, SKAP1, ACSL4, TMEM255B, TSLP, CLSPN, AGA, LINS1, ACTG1,
LOC101928220, CLEC5A, PADI3, LPP, HAPSTR1, B4GALT6, COMMD10, GPR160, RCCD1, PALM2AKAP2, CYTIP, SLC4A11, SPZ1, RNF217, HGF, LACTB, ADD1, PRKCI, PTRH2, ST6GAL2, LRRC66, MEX3A, MCRS1, PSRC1, WSB2,
RARS2, VPS54, PDS5B, RGS4, COX17, ANGPT2, SYNPO2L, POMK, UBE2Q1, DPP3, MAPK8IP2, TEX10, MAT2B, ADORA2B, CCDC9B, CEP55, FNTB, ZC3H18, RAB12, DNTTIP2, N4BP2L2, SSU72, YJU2, ELL, CNOT7,
ITGA2B, ZNF606, DOLPP1, PAX4, KIAA1217, RMND5B, GCC1, PIK3R1, E2F7, FAM124A, HNRNPF, CELA2A, SLC17A5, TRPM8, CPLX4, KLHL41, OR5A1, ZNF395, MXD4, MAST3, SRL, ZDHHC2, HOXB2, H2BC4, CDH26,
WARS2, C11orf97, TBXA2R, SPP2, PPP2CB, ODAPH, MED9, SUGCT, NXT1, GMNN, RNF146, POLR2E, CMKLR1, BRIX1, EIF4G1, COL7A1, IKZF5, EIF2B4, WNT11, SORCS3, ACVR1B, PDGFD, GTF2F2, SLC68A1, TAL2,
ZNF148, DACT2, C5orf52, ASXL3, PLA2G2C, COL20A1, ST14, FBF1, CCNE1, XKR5, CCDC181, RSPO4, MEP1A, ZFAND4, UCP3, CLPS, BCL7C, CCDC81, ZBTB34, RABIF, KCTD11, PKDREJ, ZNHIT2, DRC4, DDA1,
FHL2, GNGT1, CCNG2, TMEM247, SPC24, OR2T8, PHACTR1, TARM1, CFLAR, CTNND2, PRPF39, CNOT1, ATP1A1, RAB5C, RNF151, ADGRF3, PRRC2B, RNF138, SPATS2L, ALKBH1, DNASE2B, RBM15B, MMADHC, KARS1, BRAP,
TMEM138, CASP7, ABCB11, MGAT5B, PFKL, LARP1, IGSF6, HSP90AB1, CREB3L4, KCNJ1, XRCC6, ZNF777, NPHP4, ATP6V1G2, OTUD7B, YAP1, NEURL4, PEX5, ACAP1, UBALD2, CEP95, KLF10, ATF6, ANKS3, SGTB,
CCNT1, MIXL1, SNX13, GMIP, SORBS2, USH1C, RAB9A, CCL5, CTRB2, CASC3, CRY2, RASSF1, ILF2, HACE1, PRSS16, CWC22, SOX30, IL27, TRIM71, RAB6A, MORC2, POLR3D, MICAL1, MINDY4, ZNF32,
BLM, SELENOK, KCNH5, DIABLO, MOB1A, JAZF1, PRPF8, NQO1, FIRRM, ZNF281, AMBP, POLR3C, SCUBE1, MRPL40, S100A9, PDC, ZNF879, TBC1D20, REX1BD, DAB2IP, KIAA0319, NTRK3, SMC4, PITX3, ZBTB10,
PTEN, AFAP1L1, ADAMTS8, OTUD6A, TVP23B, DDX60, PGAP3, WRAP73, TREM2, EPN2, TCTN2, COX19, RAB7A, FAM110D, CASQ1, LYZL1, TYROBP, XKR7, FGR, FUT1, IER5L, ZC3H12A, EID3, CWC25, HOXC11,
MBNL2, ADAM33, NEIL2, WRAP53, FBXO45, BID, MARCHF6, RNF38, YAE1, TYW2, TP53INP1, STK25, CCDC166, CCDC191, FAM171B, WDR33, FBXO34, HAO2, DENND4A, DRP2, EIF3C, SNAI2, PRKCB, PCYOX1, B3GNT3,
CHIT1, ECM1, DUSP29, MALSU1, LGI1, ZBED3, TPI1, TMEM132D, CAV2, CSTF3, KDM7A, ESPNL, FBXO6, PRICKLE3, RBM44, ZNF830, SPPL2C, DMC1, LRWD1, SMTNL1, UNC13B, CEP89, EIF3H, ANKRD33B, MYO18A,
DTX4, PROKR1, ZNF394, VPS72, LOC102723545, HINT2, SERPINB13, UGT2B10, IRX6, PIAS4, SMAGP, GPATCH1, ITPA, NELFE, MERTK, CLIC1, DHX57, SPRTN, ARL5C, DRC5, BRPF3, FKBP14, SPG11, HAUS8, CCL21,
RNASE6, TAF7L, NAA60, SELENOT, SCN11A, DNASE1L1, HNRNPUL2, UCHL5, RMND1, CYB561D1, P2RX1, PPP4R2, NVL, LRRC59, MYOG, C12orf42, ALDH3A1, ASTL, SCN3A, OSGIN1, MEF2B, ABCE1, CCKBR, SLC10A7, QTMAN,
SELENOW, ZNF623, RAB11FIP3, POLM, SNF8, EP300, DPEP3, SERTAD2, TRAPPC2, CDK6, CPA5, ATL1, RABGEF1, RALGAPA1, ABTB1, SSR4, PDZK1IP1, MINDY2, SORL1, ZBTB24, PICK1, EIF1AY, MOB1B, PCDHGB1, TTLL1,
HPCA, PCDHB4, PHF24, MCEMP1, OCRL, FRRS1L, HEBP2, SLC35G6, TCOF1, TXNL4B, NAALADL2, TTC33, NDST2, GARIN2, RETREG2, NDFIP2, STX1A, RYBP, ADCY2, RNF181, IHO1, UBL4A, HDDC3, FBXO47, H2AC25,
RHBG, IFT56, TXN2, FKBP8, CHD9, GPR158, ACTR2, KRT77, CCDC175, NWD2, ACBD6, AGBL4, TERF1, ARFIP2, CLIC5, MTPN, SNRPB2, DUSP13B, CD300LD, CDC34, METTL13, GAPDHS, SRARP, ADAM10, ARL8B,
SPACA1, ACKR2, EVC2, CUL7, C2orf69, SZRD1, RCOR1, PSTK, TSPYL5, ILKAP, FIGLA, CLEC1A, LUZP2, PFDN1, CTU1, NMT1, ENSA, PRR15L, DNAJC8, CLINT1, FMN2, GPR20, LRRC4C, CD19, SLCO4A1,
MYL1, CCDC63, SLPI, PLIN1, RALB, MRAS, CHD5, SLCO4C1, MAGI3, FCRL5, SYNE4, PARP9, SYNC, DDX10, HOXB3, LSM1, HERC4, ELK3, ZNF628, ERCC1, EXOSC6, DDX27, PIGK, VPS13A, ADAM7,
SHISA2, RSPH6A, KLK5, PEX2, SERPINB4, NECTIN3, DNAJC17, PAOX, NTM, FBXO43, ENTPD5, ATP4A, CD180, POC1A, TRIB2, TMEM221, ZNF446, FAAH, CABP5, GAB2, DKK2, MPIG6B, AP5M1, CDH10, ANKEF1,
ANKRD13C, TPP2, CTCF, RBM10, STARD3, F7, POU5F1, CBFA2T2, PIK3AP1, EXT2, ADH5, BCAS2, ADGRL2, ARL15, TNNT3, IRGC, DSN1, URB1, DLGAP3, PAK1, JAML, EIF2S1, SNAPC3, GATA6, KCTD17,
PARP3, OR1L6, CYB5B, ZNF316, NANOS2, ANKRA2, AIPL1, PSEN2, KCTD14, GUCY1B1, TCAP, TSEN34, CLDN17, REM2, CCDC9, KRT23, CFAP68, SF3A1, HIPK3, KIAA1549L, BBIP1, DUSP9, PABPC4L, DHRS3, BAZ1A,
SPSB3, OR6F1, PPP1R21, MFAP1, PIP4K2A, PRR14, NETO2, EEFSEC, MIOS, ASPSCR1, PRR9, EXD2, NPM2, CNFN, TAS2R14, LETM2, ZNF580, ZC3H4, JDP2, RBM26, CDYL2, PDIA3, SLC34A2, DMAC1, CNGB3,
CSN3, ALDH1B1, DLG3, ZNF282, FGA, EXTL3, EPOP, MSTN, MYL4, FAM171A2, TCAIM, ADGRA2, DTX3L, WDR74, ATP2B2, SRP68, PRSS12, ASCC1, DCAF5, SHPK, DCBLD2, LGALS12, CCDC54, IGF2BP2, KIFAP3,
MAPK7, MRPS21, RGS18, PDSS2, ARHGEF5, UBXN11, CLDN9, VCPKMT, SOS1, TMC1, CDK9, CRTC2, PSMC3, AGXT, FRAS1, STAG2, GNAI1, UBE2R2, NUMB, CCDC148, FLNC, PROK2, PPP6C, GLP2R, XTBD1,
NR1I3, OTOA, SARS2, CERS5, LMTK2, SFRP4, GMEB1, FBXO21, ZNF292, MICU1, LAT2, LRRC52, SNRNP27, CDC26, RAB1A, EFNB1, PEX11G, NOL4, PSMD2, GCK, SMIM8, ADAP1, USP15, TEAD2, OR51F2,
ACSS3, SNAI1, PPIC, MYO3B, CHST1, SPIRE1, FZD3, LRRN4CL, DPCD, LDB2, FDFT1, GNB1, SH3GL3, C12orf56, RIGI, BMP8A, RTN4RL1, LRRC73, TPK1, KALRN, IGFBP6, FGL2, DAPK2, GIMAP4, FCHO1,
HINT3, BKGD, PLAUR, RSPH4A, FCSK, NSMCE4A, GDAP2, NAF1, PEBP1, VSTM2B, SLC16A5, TMEM98, SNAP25, LRFN4, LSM14B, MCM4, PSMB3, GOLGA2, RDH16, THBS4, PTRH1, OR11L1, EMILIN3, BBC3, PAMR1,
KISS1R, GNG10, F11R, TNNC1, ZW10, ICAM1, PDZD11, KIN, SLC30A3, NSG2, TSSK3, MPP2, SEL1L, CCDC71L, CSNK2B, MED1, CNNM3, CRTAM, VEZF1, BUD13, PPP2R2C, AGMAT, TMEM215, MYO3A, SLITRK1,
SOAT2, SSRP1, OVOS2P, EMID1, CBY3, PHF8, TBCD, BRIP1, R3HDM2, NEXN, LPCAT3, TRIM44, MYO9B, KCNH3, HERC1, TMEM131, ABCB6, SNRNP35, LTO1, TIPE2, DNAJC21, TSPAN17, EBNA1BP2, ENTPD7, MSL2,
RNF10, HECW2, GPR150, PSMA5, MED24, LACC1, INTS7, GTF2H2, ZBTB22, ZC3H12B, HTR2A, PXMP2, SLC25A44, BYSL, NUP58, RPL12, MESP2, VOPP1, BRK1, CORO1B, TRIM23, CLDN23, IL6, FSD2, CST5,
FBXL18, FBXL16, BRI3, CACNB1, ZDHHC5, NUDCD3, BMP4, DNAJA1, REN, ABI2, FAM32A, MTDH, BAG5, DHX38, SYNJ2, LYPD8, ADRA1D, GPR26, TRAPPC6B, PSMB10, C4orf33, SHISA5, DHH, SAA1, SPIB,
HHIPL2, AP3S1, ODAD3, SV2B, SPATA25, TRAPPC1, NUSAP1, NABP2

Low expression (607):
SREBF1 AKR1B10 STK36 ITGB1 PRKAG3 PARVA SLC51A CISD1 APEH SH3TC2 CHPT1 NME8 CLPB RHOA PIM3 RPS15A PPP2R5D AMTN ATP1A4 BRF2 NHERF2 TRIM56 PELO TOB2 HYAL1
UQCRFS1 TXNRD1 YOD1 ERCC6L2 FCHSD2 PHAX NINJ1 TMOD2 SLC22A8 USP9X LRRC20 CDC42EP5 SNRK NARS2 BOLL ABCA2 PSMB7 WDR31 ANO6 ATAD5 PARP10 GNB3 LAMP2 PGF TCF12
KIRREL2 RACK1 LCT RARRES2 NIPA2 LTBP1 OAZ1 RNF170 LGALS3BP LY6G6D ERAS CLDN10 SRGAP1 GPR156 MAGEA11 OLIG1 ID3 GABRG1 JUN ACSS2 TXNIP KIAA0040 TBC1D16 ELOVL6 NACC1
UTF1 ZCCHC7 FASN RAB11A MARCHF8 MARF1 ADAMTSL5 CNTFR LPAR6 TMEM80 BSG DNAAF2 IL17RB SCN7A S100A16 SIX3 PLEKHB2 SLC13A3 RIT2 TPCN2 SMARCD3 PIAS2 RPS11 PIGN INKA1
PIK3R3 PLA2R1 OR10V1 GSTP1 FAM184A C2 MCM8 TAFA4 CRELD1 SORD BANF1 TMX3 HDLBP ME2 RPL19 MS4A7 PBLD DNAAF9 RASA1 OR51S1 RPL3L CKAP2L LRRD1 MROH7 TVP23A
NDRG2 IRGM PHLDB1 AQP7 TRIM31 FOXP4 RPRD1A NIPSNAP1 PDE9A ARHGAP12 TPST1 APBB1 APOBEC3B ARPC2 SNAPIN FCER1A TAF9B DPYSL5 HSPB8 TSPAN2 ATP13A5 PARP12 GRK2 EIF3F CDC73
PRKN LILRB4 FLNA TRMU PAPPA2 WDFY1 ALDH7A1 USP8 LRRC14B ANKIB1 SLC38A4 DCLK2 CNST PDLIM2 ARL2BP GSN IRS2 CUEDC2 C5orf46 PALM2AKAP2 PACS2 SLC25A53 SELENOP TEX44 PDCD6IP
ITGAX FAM228A TYMP PDE6B KCND3 FAN1 AIG1 MTERF3 LOC102723903 TRIM32 CACUL1 RAMP2 INTS4 OR1J1 SNTB1 SKIDA1 PMP22 SLC25A17 BLTP2 CFD HCN4 ANXA4 RPS24 TRIM68 HMGA1
PIGT AKAP12 MLST8 VEGFA NT5C3A FA2H DPYSL3 IQSEC1 CLPX ATP5MJ MUL1 AUH TMEM184B C1orf50 LZTFL1 SMC1A MTCH2 UBE2L3 SEC24A NUP98 SECTM1 PLA2G12A ERMARD PTGES3L SBNO2
BCS1L CYP2J2 PAIP2 RAB9B ITGB3BP SCAMP1 TMBIM1 HADH CLASP2 SHKBP1 AMY2B DERA RAB20 IL31RA POU4F1 ARRDC1 PRR18 HEMGN ATP10A AHCYL2 OR1M1 FRAT1 KLF2 ACRV1 VWCE
SLCO3A1 CACNA1S ADAD2 FSTL1 PTGDS SLC7A6 RNF34 INCA1 SERPIND1 RCN2 MTRR QRSL1 OXA1L CD164 PRDX1 SPAG1 NOTCH3 CEP85 DPEP2 DYNLT3 TMEM190 UCK1 GJB6 FOS TEAD1
CWC15 METTL21A S100A3 MAST1 WSB1 CGAS P3H2 RPE65 RAI14 FERMT3 ADAMTS6 JUNB C5orf15 GLUL PCYT2 KLRG2 BICC1 INSIG1 RPL14 RPL4 UCK2 HAUS1 CSRP1 ZNF726 HDAC5
SLC2A1 ACSF3 NAGA TMEM163 STX2 SRCAP CA2 SS18L2 B3GNT5 CBR3 JUP GDPD4 FRS2 GPAT2 IFTAP SEMA6D SLC6A15 CACYBP VCL LRBA PIP4P2 SDHAF3 JAM3 DNAH7 IL40
RRN3 UNC5B SNAP29 SNRNP25 BCAN HADHB SMARCAL1 CENPN CLCN7 TBC1D9B USP40 GLRA4 GJA5 EVI2A EEF2 AHNAK CMTM8 STX16 REC114 DNAJC18 PAPPA SLC9A8 NDUFA9 CHD7 GMPS
RBM27 SLC37A2 OLFML1 MAPRE3 NRSN2 CBLIF MOBP CTRC ATP5F1C SOX10 TAS1R3 CDK2 GPAT4 TLR7 LONP2 CD9 KIAA1328 CD248 NALF1 SEMA4G ID4 GPC6 PNKP AXDND1 MC3R
NDUFS8 SMC5 GALE COPG2 ALDH5A1 TMCO1 TIMM21 POMC UBE3D SLC25A3 C6orf136 XAB2 MFSD2A COL13A1 MAPK3 PCBP4 ELP2 PTGFR ACAT1 LHX5 PIGP UQCRC1 RMP64 ZCCHC17 TMX1
STAMBPL1 RUBCNL S1PR2 SULT6B1 HES7 PGLYRP1 ZNF622 PMPCA CCNDBP1 MCM9 PBRM1 DGAT1 LBH SLC17A6 UMPS SLC7A1 HTT WBP1 WDR35 MRPL10 DNAJC11 DNAJA3 ALDH3B1 TAF15 MTM1
PHF20 CCDC47 TMEM102 PCSK4 C1orf198 PCOLCE2 MAGEL2 ZCRB1 SUPT16H TTYH2 SUFU ST7 FGFR1 UGT2A3 VANGL1 HSPG2 EPPIN ZFP41 DIP2A PACSIN2 AGAP1 NIPSNAP2 SLC45A3 AGTRAP RPL17
TEKTL1 XPO6 MAP3K8 CUL3 SSUH2 MASP2 FGD1 MRPS15 FKBP9 DENND2B TMX2 C19orf38 AIFM1 TMPRSS11F IL1R2 DNMT1 MFSD6L PKIG RPL26 ATP6V1F TSSK1B KCTD8 POLR2M PIGL CHAT
CARNS1 PKD2L1 PSMB1 RWDD4 LRRC71 UBD ERICH6B GANAB OSBPL9 DEPDC1 GFRAL CERS2 LMTK1 GPR119 DOCK6 DLEC1 LAG3 CTRL SP1 ABAT LAPTM4A TOR4A STARD9 LINGO4 PALB2
CLMN ICE2 TRPM3 SRP19 ORAI1 FAM76B SEMA5B HDHD2 ARHGEF10 C1orf52 ID1 RABAC1 TMPRSS6 AADAT PHEX BPNT2 SCRN2 TTC38 RTL8C BCAP31 ABHD4 BRD10 EXOC3L2 UBE3A UBE4A
GPAT3 ZFP30 TLE2 NACA SURF6 TATDN2 ODF4 CRYGS VPS50 SDR9C7 SGK2 RAB8A GULP1 ISCA2 SCRIB A4GALT FEM1B RMC1 UBXN7 SERPINF1 KRT81 DCN XIAP ZC3H12C LY6G6C
NIPAL1 ILF3 TSPOAP1 BDKRB1 EFEMP2 XAF1 CDH24 ZNF687 MED18 RBBP5 ZBTB12 NR3C1 SERPING1 USP6NL PAQR8 SIRT1 FSIP2 ATP5PB DRG1 SMPD2 ACTN2 SYNGR1 CCDC6 MAPK6 GABARAP
TTR HDAC6 MUM1 CACNA1C MRO MOG TREML2 GATM WSCD1 SUOX ATP13A2 FAM120B WIPI2 USP54 FCGR2A RPS26 C1QL2 KRTDAP SPARC TMEM225 CHD6 DLK1 FGFR2 PHETA2 KLHL22
AKNA CD81 ACHE GJC3 TCF7L1 TBX22 TDRD1
